ARID5A (AT-rich interaction domain 5A)
Homo sapiens, ChEA3 tissue library, circulatory

Content: genes co-expressed with the factor in samples of this tissue

Co-expressed genes (300):
CYTH1, ARID3B, NELFA, PVRIG, CMTM8, SEMA4A, RASL10A, CXCR6, RUNX3, ZNF157, FBXW10, AKNA, CRY1, MAGEB10, SLC22A20P, CREM, ZSCAN10, RP11-192H23.4, SH2D2A, MIA, SCTR, CHN2, AC093826.1, CD247, ATP5MKP1,
NICOL1, BATF, CCDC157, BIK, RP11-756A22.7, AL049794.1, PAEP, CORO1A, ASZ1, SNTN, RP11-325O24.5, RGPD1, DEF6, CD6, TESK2, SFSWAP, AL355480.4, SLC39A5, AP001052.1, ELL, RPL34P6, AC098614.1, P2RY10, GNGT2, ICOS,
RPS7P6, RP13-198D9.4, NFKBIE, AL645728.1, CD2, RPL23AP38, CALM1P1, EREG, RP11-174N3.4, PBX4, AP006285.1, AP006285.2, RPL23AP89, NEU4, WNT10A, RP11-67P15.1, RPL23AP69, AC093142.2, AL353662.1, STMND1, FAM178B, BCL11B, RPL11P5, RP11-377K22.2, RP1-249H1.3,
RP11-346C16.4, RP5-1052M9.1, CLEC5A, RP11-283C24.2, AC098831.4, RP11-269C4.1, RP11-388B24.4, STX11, RP11-10F11.4, RPS15AP17, FASLG, SRRM1P3, ARL6IP1P2, RPS20P1, LYSMD2, UGT2B4, SUN3, EXD1, TMPRSS3, CTD-2218G20.1, TERB1, RPL34P18, AC073610.5, PIK3R6, AC145141.1,
RP11-389O22.4, FUT3, ADAM1B, RPL17P2, NCF1, MORF4L1P5, AC009413.2, AL049758.2, WFDC8, RPL12P47, ELOCP29, RP5-1174J21.1, KDM6B, GPR132, KCTD19, RP11-19G24.2, CALM1P2, RPL31P28, NOXA1, RPL18AP15, FAUP2, RP11-318C24.1, LSMEM1, AC090602.2, SMIM35,
RP11-302F12.4, LINC03040, RP3-507I15.1, FHAD1, RP1-273G13.2, RP11-553E24.1, AC093106.6, RP5-1106E3.1, RPS20P21, RPS15AP18, DRC3, HMGN2P10, RGCC, ELOBP2, SNRPFP1, PLA2G2C, IGHVII-23-1, RPS27P25, POLN, RPL23AP73, SLC25A44, CNBD2, RPL37P15, ANKRD39, AC009362.2,
GZMA, ILDR1, RPL35P6, TASL, CIR1P1, GZMK, RPL23AP77, RP11-416H1.1, RPS20P24, H3P44, RPL31P50, AL132640.1, RP5-882O7.1, FAM238A, EIF1P1, RPL34P1, RPL23AP19, NEURL1, RPL6P27, RP11-218F4.2, RP11-156G14.6, RP11-709A23.2, RPS27P22, RP11-820K3.3, CWC25,
PANO1, RPL13AP20, AC004953.1, C19orf38, UQCC4, FDX1, AC025750.5, LIN28B, RP11-69L16.5, FFAR1, RP11-402P6.3, RP11-402P6.4, DPM3, ASGR2, TRBC2, FOXI3, CCDC62, ATP1B4, CTC-398G3.1, RP11-339A11.1, RPS15AP16, RPL30P11, CD96, TTLL10, NKG7,
AC079922.2, RPS19P3, TPRG1, CTD-3193K9.1, AC007383.6, RP11-193H5.8, CD48, CTD-2186M15.1, ELOCP33, RASAL1, RP11-486A14.1, SEC14L4, RP4-654H19.2, XPA, IGHVII-44-3, RPL21P122, AC002075.4, RP11-214O14.1, RPL37P6, ITIH4, RP11-159F24.2, RP5-875O13.6, KRT8P30, RP11-332E4.1, NBPF17P,
FRMD8P1, SPMIP2, ELOCP2, TRAF1, WASHC2EP, RP4-799P18.5, RPL37P25, RPS27P14, AC019129.1, ZSWIM7, LAG3, RP5-1099D15.1, AC007325.1, RP3-476K8.4, RP11-345J4.6, ENPP6, SAP18P2, CYP21A2, NDUFB9P2, NRN1L, RGS2, NBPF2P, OR4A14P, RP11-507M3.1, RP11-416L21.1,
RP4-814D15.2, CCL5, NCF1B, CSKMT, RP11-53I6.1, RP11-346C16.1, RPL10P3, ISG20, KRT42P, RPL31P7, RP11-6C10.1, RPL17P11, RP11-405L18.4, TRAJ5, FANCD2OS, NCF1C, CLEC2D, RPL34P34, AC079741.2, A1CF, RP11-383G6.4, RPS20P10, RP3-370M22.8, GPR183, CTD-2061E19.1,
AOC1, CTB-1048E9.7, CYP17A1, RPL37P2, RPL10P14, SMAP1, PNRC2P1, CTC-340A15.1, AC006042.8, RP11-14K2.1, RP11-190C22.1, ST20, TPSD1, EEF1DP6, RP11-347C18.1, RP11-20O24.1, CCDC28A-AS1, P2RY8, RPS18P13, TEKT3, RP11-435P24.2, CTD-3236F5.1, RP11-325E5.4, TOP3BP1, AKAP8
